Organism: Homo sapiens
Source: Harmonizome dataset GeneRIF Biological Term Annotations
Set type: biological term
Association: gene-biological term associations from literature-supported statements describing functions of genes
Measurement: association by literature curation

Genes (8):
CCL27, CCR4, IL13, IL17A, IL22, SELPLG, TMC8, TRB

Set: skinhoming
